Organism: Schizosaccharomyces pombe
Source: PomBase single-locus phenotype annotations

Genes whose perturbation gives this phenotype (1):
- cpc2 (40S ribosomal protein RACK1): cpc2delta (deletion, cell growth assay) PMID:12972434

Phenotype: sensitive to paromomycin
A phenotype observed in the vegetative growth phase of the life cycle in which cells show increased sensitivity to paromomycin. Cells stop growing (and may die) at a concentration of paromomycin that allows wild type cells to grow.
Identifier: FYPO:0007538
Synonyms: hypersensitive to paromomycin; sensitive to paromomycin during vegetative growth
Parent terms: is a increased sensitivity to chemical during vegetative growth
